# JcPV part of the periaqueductal gray

Organism: Mus musculus (genes given as human orthologs)
Source: Harmonizome dataset Allen Brain Atlas Adult Mouse Brain Tissue Gene Expression Profiles
Set type: tissue
Association: gene-tissue associations by differential expression of gene across tissues
Measurement: gene expression by in situ hybridization

High expression (751):
GMNC, TMIGD1, TAAR5, PADI4, OR2B11, GNRHR, HSD17B6, ARHGAP19, AGXT2, USH2A, IKZF4, ANKRD44, PDCD1LG2, ODAD2, ZBBX, UBAP2, ADGRV1, ATE1, RWDD3, ZNF780A, ANG, ZFYVE16, ITGA2B, FOXJ1, SPMAP1,
CDHR4, RFX7, DRC1, POLE, KIF27, ODAD3, TMEM39B, PHLPP2, DNAH6, TUBGCP3, AGTRAP, OSBPL1A, LRATD2, VPS18, SMAP2, SPIN4, TM4SF1, GYS2, DRC3, VAMP2, GABPB2, GRIN2D, ALG14, CLNK, TBCD,
B3GNT1, TEKT4, TMEM216, MAPK8IP3, CREBZF, CHCHD1, CDKN3, ZNF879, CSTF2, NTN3, PKD2L2, TNFSF13, MORC3, CFAP141, SQLE, AS3MT, IL4I1, CFAP100, TK1, SPAG8, SPP2, STK3, CD69, PIERCE1, FSIP1,
FLYWCH1, GPKOW, PLEKHB2, DEF8, PDIA2, GSPT2, VWA3A, CCDC78, NPAS1, EEF2KMT, RASSF1, TAF4B, NIPAL3, LEFTY2, PPM1A, ARMC3, PDXK, VAMP4, PAWR, ZNF286A, HARBI1, ARRDC3, FARSB, TBKBP1, CA3,
DGKQ, DGAT1, RPL27A, PNLIPRP1, PRDX6, DNAI3, HMCN1, POC1B, COMTD1, SEPTIN3, CEP128, FEZ2, SLC25A18, FAM120B, CD83, ZNF773, PPP1R3D, RLN3, HAAO, ADAMTS3, ADH4, DKK2, MKRN1, MCOLN1, NKAIN3,
C1D, HCRTR2, MRPL4, ADAMTS16, TPPP3, NHLRC3, CYSLTR2, CYC1, OR1J1, DNAH5, ACTL6A, NFYA, ACTL7B, SMCO1, ACTR1B, SEMA6C, DNAJC27, RHBDL2, BMPR1B, C20orf96, PREPL, KIFC2, PAX3, IDUA, SNAPIN,
KCNK15, CCDC174, ZNF91, UBE2J1, HVCN1, SLC15A4, NSUN4, CYTH2, FXYD3, PSMB11, UGDH, CAPN7, CTNNA3, SRP72, CPD, RIIAD1, SLC51B, NMRAL1, RD3, SMARCA5, MSL3, COLEC10, CRB2, RAG2, LIMK1,
RBIS, CMA1, ARFGAP2, OR2AG1, DNAJC17, PRKX, CASKIN1, PCDHGB6, DDX3X, KLRD1, GKN1, NAALADL2, PPP2R3A, GON4L, ICE2, SETDB2, CRELD1, PDIA4, ZNF467, COLGALT1, VAX2, DDX50, GABBR1, KRT36, CGA,
PPT2, CR1L, KRT12, FAM227B, DOP1B, ARHGAP30, IP6K1, PRDM2, DRC9, CHEK2, RPGR, COL11A2, YARS2, WDR77, SUCO, SUCLG2, DUSP11, SPACA9, MED11, CAPN13, TMEM126A, AMTN, PCNX3, GALNT7, SYK,
FRMD4A, CCSER1, C11orf65, FADS1, DCTN1, VAPB, ASL, RSPH4A, COL4A2, JADE3, EMP1, NAP1L3, CFAP52, CKAP2, RTL8B, PTCHD1, BPNT2, OPALIN, TRIM10, GGNBP2, ZNF169, RPL15, CDC23, OR6N1, HSPA5,
CRELD2, DPY19L2, CHRNA3, USP19, SNTB1, OR11H6, FAM229B, CIB2, AP3M1, CYSLTR1, COL15A1, UCN, PLAAT1, NUDT11, KRT32, NRIP2, RIMOC1, ACMSD, TRIM8, SEC24D, PCED1B, ERI1, NME5, AGRN, LTAP1,
DCAF11, RBPMS2, TRAF3IP2, TTLL6, FAM149A, SLC22A23, PRODH2, TEX35, AGGF1, ASAH1, FHAD1, TRIP11, CCER1, ARHGEF15, TSPAN6, HDAC11, JPT2, FEM1B, GZMK, EXOSC10, CCDC60, PITHD1, GALNT6, DYNLT5, KLHL41,
LUC7L2, PIGB, BABAM1, MSX1, AGO3, ANTXR2, DPYSL2, C22orf23, SF3A3, ARPC1B, MROH6, NEXN, GJB3, GBP7, KCNK7, ARMCX1, DOK2, H2AC15, TCEAL6, SPATA18, PLOD1, LRR1, UNC80, GPRC5C, CFAP20DC,
PARPBP, RPL13, MYNN, MIA, VPS52, MAGEE1, MTRFR, ANKRD52, NUB1, RFX6, ANKUB1, ZNF606, SPRYD7, PAIP2, COPS7A, TM7SF3, OR52B4, ZNF354B, C8orf82, LTBP3, TH, CNTRL, TM4SF20, IPO4, PISD,
GPR35, KIZ, ASPA, UGT2A2, LPAR5, LSM10, PRR18, MUSK, C14orf93, LAMP3, ETV4, SGPL1, ZWINT, MYCBP2, LYPD4, DDX47, IDE, NDUFA9, DKK4, IFITM3, KLF2, NUP133, STX7, SYN3, PCDHGB7,
EIF3I, ENKUR, GDPD3, EBPL, PSTPIP2, AP3B1, TMTC4, THAP4, PDAP1, TM2D3, MDM4, CAPN6, MORN5, TINAGL1, EFCC1, CRAT, RDH10, CHRDL1, EXOC3L4, RDX, EVA1B, DALRD3, MTNAP1, NIPAL2, RAB9A,
CDH18, TOM1L1, TEX47, NUDT2, RAB11A, ANKS3, ALDH4A1, SIN3B, MBOAT7, ZFP57, NEURL3, SCAF11, PLA2G4E, VN1R4, HTR2C, MINAR2, FBXO25, KIF24, RAB34, WWP2, SERINC4, SLC5A9, KLK12, VWA8, NUPR2,
TMED6, BMP4, CACNA2D2, DYNC2I1, ASCC1, TULP3, FANCD2OS, SMG6, MAU2, ATP13A1, SSPOP, ZBTB2, TESMIN, ACSM4, HINT3, RAD23B, ZNF592, NHLH2, TMEM61, HSPH1, GALNTL5, HSPBP1, RTKN, WDR26, ZNF558,
BLOC1S2, PSMB4, HEXD, ATP6V0E2, KRIT1, OLIG1, FAM234B, ZNF605, PDE6C, CDADC1, WIPF2, AMN1, NANOG, IQCB1, ZNF692, BIRC2, GOT1L1, ATL3, MARCHF3, PPM1N, EXOSC5, DPAGT1, SRI, MRPS31, CFAP97,
RABL2A, YWHAG, TMEM41B, DNAJC13, NAP1L5, SPDEF, SLCO2A1, DMRTB1, NR2C2, THOC5, SKP2, MRPL13, RPL6, MUM1, GPR179, CFAP43, RCSD1, GP1BB, USP40, MICU2, DNAJC4, MMP20, SNRPA1, ZSCAN26, STAU2,
RNF145, SPINDOC, VWA5B2, NDUFS6, KRT71, DDX24, LAMP2, HEATR1, LRRCC1, NEU4, KDM4D, USF3, CTBP1, C4orf17, OR5AR1, C2orf81, ZBTB11, SMYD3, ITGAM, AIDA, OMD, ELP2, IFIT1, CDHR2, BIRC7,
B3GAT3, TSR2, ALDOC, CERT1, DCSTAMP, PCDHA3, SNX30, HDAC3, TSHZ2, TMX4, BLOC1S5, MDH1B, DRC2, CHORDC1, MRRF, PUS3, RGS5, EAF2, RAD1, OR10Q1, CTPS1, MAP1S, KISS1, ROPN1L, PHLPP1,
H2BC7, BDH2, GPC5, GPM6A, CR2, SNAPC1, DRG2, ANKRD23, FXR2, RUNX2, ERCC8, VKORC1L1, MASTL, SLC35F2, CARF, SYT4, MRFAP1, NIF3L1, ZMYM2, NTAQ1, GATA2, TOR1AIP2, GIPC2, CSNK1G3, SCAND1,
LOC100130301, NMU, GRIK4, MYCBP, VDR, XKR8, RASSF10, ZSWIM5, DDX42, SPPL2C, NFATC3, NOX3, RAB31, STARD10, SLC29A3, TCEANC, IFT46, RXFP2, SYNJ1, BCL10, DNAI7, SNX5, DPEP2, CCND1, CEP43,
SH3GL3, ZAN, TMPO, FAU, GREM2, LRAT, LRRC24, ABCC5, TRIM6-TRIM34, MIX23, CDK5, TTC34, TICRR, STOML3, TNNT2, TAFA5, AKAP14, VRK1, GIMAP1-GIMAP5, ADCY7, AXIN2, SHCBP1, TMEM160, ERBB3, LOC730159,
AHCTF1, PGPEP1L, NADK2, ARRB1, IFT122, MTX2, PLD5, UBE2W, LOC81691, TTC7A, PCYT2, SRD5A3, NPR1, SCP2D1, ATP13A5, NKTR, SRFBP1, CHAT, OGFOD2, SPAG6, FERMT2, AGMO, AGO1, PKP1, MMACHC,
MTPAP, AXDND1, SNRPD1, COL6A6, PPIL6, OR9A2, PLXDC2, GMPS, DECR2, LRRC18, SPATA31F1, RNF152, LRFN5, C18orf54, GTSE1, NOVA1, SLC25A21, SPEF1, ZBTB7B, HDAC6, RCHY1, AKAP8, BAP1, CEP112, SS18,
MTHFD1, IQUB, CIDEC, MRM3, MKI67, ARID3B, ZBTB10, ZPLD1, ERCC5, IGHMBP2, GPALPP1, NDRG4, EIF3G, MVK, KLHL18, PPARD, DYDC2, NECTIN2, PPIL1, VASH1, USP31, CNDP1, MAP2K3, GRK2, MRPL18,
STRA8, FASN, ATP5MC3, RAB3A, CD109, SLC25A11, ONECUT1, NLRC5, SLC26A1, ETNK1, SIRPB1, UPK3B, IK, CWC25, SERTAD3, IVD, NT5C, ZSWIM8, MAST2, SLC39A9, FAM8A1, PCDHGB4, MR1, FREM2, GPR171,
AGL, MED1, OPRL1, KRT4, UBA1, PPTC7, PATZ1, FCN1, MEIG1, ATP6V1G2, DNAH12, ARID4B, EIF5, ADSS1, NBAS, STOX2, ATP6V1C1, LYRM2, FAM20B, GSK3B, UHMK1, LTN1, TTLL9, KPNA1, FAM161B,
PKIA

Low expression (694):
PSMD10, ELOVL3, ZSCAN10, PRP4K, SF3B3, ITIH1, SPTLC3, PLA2G4D, GGT6, MYL1, PFN4, SOFU1, DPP7, PCDHGC5, TRH, CPLX4, MALSU1, MYO5C, CCDC42, SPATA19, CLIP1, ROR2, MRC2, SH3BGRL, OVOS2P,
B4GALT2, IL17RD, ITIH4, WDR76, METTL14, THAP7, STX19, LRRC58, S100A14, HSPB2, STARD6, TMEM88, CEP162, TAC1, SENP1, AUNIP, STK26, GCGR, POF1B, PHF3, CNKSR2, C8orf33, TBCK, GPR34, TPK1,
QPCT, SF3B5, RAPGEF3, PARP14, DHX29, FAIM, PSCA, BRS3, U2SURP, MANBAL, REM2, DDN, ADRA2A, ITGAL, TAS2R13, CXCR3, GATB, PCDH8, MFAP1, TBX4, HOXB5, SLC16A12, RMND5B, ITIH2, HYAL3,
ACE2, CYP3A7, GEMIN8, ST6GALNAC6, PROCR, NXNL2, LIPI, C5orf47, LCN12, PPP1R14B, XKR7, PRSS22, SNTA1, LEFTY1, ACTRT2, LUM, SOX30, SFTPA1, CAV2, TSPAN31, SCMH1, C16orf86, IFNGR2, RUNDC1, MTPN,
SLK, MRPL38, SYNRG, CDKL3, MEGF10, MTHFD1L, GATA4, ZNF770, UCK2, DVL2, GGH, SLC25A45, MAP3K1, NOL8, ITK, KLC3, ESRP1, TRIM54, CYP4A11, SUGCT, ANKRD40, STRA6, EIF2AK1, ZC3HC1, HTR3B,
ANO9, TAOK3, POLR3GL, SETD7, HPSE, LMCD1, IPMK, KRT23, STX2, GABRA5, TMEM150B, POM121L2, VSX1, XYLB, NIPA2, TIMD4, TAP1, SPEM1, YOD1, CORO1A, BRMS1, MIDN, SSMEM1, TRIML1, TUSC2,
GINS3, SPMIP5, MUTYH, MAN2A2, TUFM, RCC1L, CCL20, CCPG1, FOXR1, TIPE2, KCNV1, RPL37, ALPL, OCSTAMP, SLC26A9, MLEC, THRSP, NSD1, PRRG4, DIPK2A, STARD8, DCUN1D3, DOCK5, ABCA8, ARHGEF18,
MYH4, NIFK, GAPDHS, FOSL2, SNX7, SLC26A4, CALU, PEBP4, USH1C, BORCS8, TBR1, LRRC26, ANGPTL2, THG1L, TBX15, TNNT3, CCL22, USP13, UBA7, CCT6B, FBXL8, EDARADD, UHRF2, MARK2, MTMR9,
FABP4, CASP3, GIT1, RBM28, LYG1, FETUB, RAI2, POLR2G, TGM1, CD4, NCOA2, SACK1C, NLRX1, NPL, TM9SF2, GJA3, LY86, MIEN1, IFNG, IER5, PLEKHO2, KPLCE, TMEM234, CLEC6A, ACAP1,
VSIG1, BAIAP2L1, VGLL2, ZNF148, GUCA1B, THYN1, S1PR4, MBTD1, DMP1, RAB40B, EGLN2, RDH14, PPP3R1, XKR4, PTK2B, IL10RA, GYPC, SCGB1A1, CYP2U1, DNAAF6, PDE6H, HOXD3, NABP2, LXN, OTUB2,
KIF16B, KANSL1L, BDKRB2, TCAF2, GALNT18, CCL21, ZC3H18, IFNA4, POP5, FTSJ1, SAXO4, HEPH, WWC1, SYCN, GTF3C4, BABAM2, TMA16, UBE2B, PALS2, PSPN, CIP2A, ACSS3, MEF2D, BICDL2, DIRAS2,
ANKLE1, PHF21A, SP6, PFDN1, CD28, SH2D6, HENMT1, CACNA1S, GPN2, AUTS2, ATP5MC1, CFAP298, RBPJL, NME1, COL23A1, DDX46, TAF1C, MGAT4B, CST9L, KIF11, ACER1, HCFC1R1, TRIM27, CD226, DSE,
DMRT2, OTULINL, FKBP14, DIO3, H2BC10, SERPINE1, PKP2, ENPEP, C19orf25, RNF126, FOXR2, BRD2, MARCHF10, SPATA13, SSC4D, ACKR4, SCP2, RPH3AL, KLHL38, FBXL20, SLC7A6, CLVS2, URB2, SUSD1, RBM46,
DHX40, ATF6, FAF1, SHBG, VPS16, RBM26, ZP1, USP46, PLXND1, CRY1, UBE2D2, CDKN2AIP, CFD, CCL13, LPIN3, NUTF2, CNDP2, ADRB2, LIN54, LARS2, TXK, AMFR, SDF2L1, SELENBP1, C1orf35,
INSM2, TGM5, MAJIN, GMPR2, BUD23, GTF2F2, KCNQ4, LOC646862, ZNF613, RADX, NANP, VPS53, MARS1, TMCC3, INSM1, XDH, CIZ1, SPON2, THUMPD1, DPP3, BCAS2, MCEE, IAPP, NEUROD2, NDUFA2,
BAX, ADAD2, ACSM3, TMEM143, SELENOK, ZNF672, ZNF469, TMEM132D, ANXA10, DAXX, STK38L, FGF8, LUC7L, SLC7A8, NMI, PCDHAC1, OR5I1, CD40LG, SNRPB2, PI16, NHEJ1, PCDHB15, ECM1, KRT24, PLSCR1,
ARHGEF17, PHF5A, OTOL1, PRSS36, SLC12A8, SERPINA6, TSTD1, ARPP19, NAPA, GSTM5, IGF2BP3, C12orf56, OLFM1, LSM4, PKD2, CCR7, FLJ22184, MECOM, METTL23, SIGLEC10, CCDC80, KNG1, MTA2, ZNF48, TRPC6,
LGR4, ZC3H12B, TAL2, YJU2B, AMDHD2, PLA2G5, CENPL, SLC39A4, SERINC2, SP2, AKAP3, SMIM3, TERT, NANOS2, SMCR8, ADGRA2, GARIN2, ITGB3BP, C9orf152, CZIB, MFSD8, SORBS2, FAM162B, GDI2, ROCK1,
PROZ, TMT1B, TREH, HOGA1, BTBD3, RAB17, TMEM140, ARID3A, GPT, CHST6, RSL24D1, HTR5A, NFATC4, TIAM2, VNN1, NOL11, USP15, INO80C, LARP4B, INTS6L, NMRK1, KHDRBS1, SLC36A3, MST1R, ABCD2,
POFUT1, ZNF322, HMGCL, HERPUD2, HDAC9, FGF9, CSRP2, SLC35B4, PRKAG3, TBPL1, MUCL3, RASSF7, TMCO4, PCK2, CELA2A, C11orf24, ETV1, PWP1, G0S2, FNDC3B, BOK, THOP1, TDRD3, ZNF839, ABCA6,
FKRP, TSPO, DSCC1, MTHFS, CHD4, GTF2H1, PRKCG, SLC25A16, DLGAP4, GRAP2, BICDL1, RNF213, RBM44, GLP2R, ADA, TMEM218, GCM1, DPT, RBM20, SUGP2, ZNF8, MAPKAPK3, MGST2, OC90, C8orf74,
CA5B, TMEM71, ATG9A, FGD4, OR14J1, ASH1L, TRIM47, FRG1, SOST, EZR, BATF2, CDC42BPA, VASN, COQ10B, POLR3C, TTC13, YBX1, RTL3, SCAMP5, SLC2A12, ATP6AP1, COL14A1, BCL6B, OAS1, TXNDC9,
DEF6, RAB38, FURIN, MAB21L4, CEP152, EPC2, SLC35G1, CETN1, BRI3, FAM107A, ZNF775, AMBRA1, MTMR2, ZNF267, LCN10, CBY2, STKLD1, NAA10, C19orf53, CPSF3, VMP1, CCDC12, OTOP1, MYL2, MRPL55,
MCRS1, PGBDF, SON, ABCB6, TLR5, SORCS2, FAP, PHYHIP, CCDC106, AFM, CFAP44, FDXR, SP7, MOAP1, OR51E1, POU2AF2, RAB3GAP2, PGBD5, INPP5B, FOXK1, SLC4A10, TOR1A, OSBPL10, ADAT1, ZCCHC8,
NUDT9, CASS4, TWF1, THBS1, PTPRR, SERINC3, TNKS, ITGA7, ANGPT4, ROMO1, FAM219B, EVC2, RAB39A, ACTR2, DMRT3, JARID2, CWC27, GBGT1, FCMR, CLPSL2, SPC24, PEAK1, TAS2R4, RRAGA, ZDHHC13,
RUNX1T1, PTPMT1, PPFIA2, CPA2, LOC728763, TNNI3K, PLAG1, CHRAC1, OAS3, CLDN4, REEP6, PROX2, CERS6, PEX10, GNG13, XPNPEP1, PSMD2, UBR7, UROS, DCBLD1, AMDHD1, GSDMA, FST, RECQL, C2CD3,
TMEM60, SLC25A22, MUC13, MALT1, CYP4A22, BCL2L12, AKAP6, GIP, TAF5L, DCAF15, MS4A5, BRPF1, CD70, TENM4, POC5, LOXL3, DNAJC18, ZNF35, PPP1R9B, ETV5, PHF2, CAND1, LYAR, STUB1, GPR137C,
FBP1, VPS37B, RNF139, SNX18, VCPKMT, TP53I11, TLE4, AP4S1, PSMB7, IL23A, DLGAP1, LVRN, RAMP3, TRPM8, MED13L, PI15, FUT1, AK3, TSPO2
